Structure: endolymphatic appendage epithelium
Species: Mus musculus
Database: Alliance of Genome Resources curated wild-type expression
Identifier: EMAPA:16996
Parent terms: is a inner ear epithelium; part of endolymphatic appendage
Aspect: anatomical structure

Genes expressed here (6):
- Apaf1 (apoptotic peptidase activating factor 1): (TS20, knock-in reporter) PMID:15105372
- Arid5b (AT-rich interaction domain 5B): (TS17, RNA in situ) PMID:11404092
- Cyp26c1 (cytochrome P450, family 26, subfamily c, polypeptide 1): (TS17, RNA in situ) PMID:12915310
- Dlx5 (distal-less homeobox 5): (TS17, RNA in situ) PMID:16806848
- Ets2 (Ets proto-oncogene 2, transcription factor): (TS20, RNA in situ) PMID:12128217; (TS19, RNA in situ) PMID:12128217
- Six1 (sine oculis-related homeobox 1): (TS19, knock-in reporter) PMID:12834866
